# presumptive swim bladder

Organism: Danio rerio
Source: Alliance of Genome Resources curated wild-type expression
Aspect: zebrafish anatomy

Portion of the gut endoderm that will eventually develop into the swim bladder.

Genes expressed here (7):
- clcc1 (chloride channel CLIC like 1): (Pharyngula:Prim-5, RNA in situ) PMID:30157172
- coro1ca (coronin 1Ca): (Pharyngula:Prim-25, RNA in situ); (Pharyngula:Prim-15, RNA in situ)
- elovl1b (ELOVL fatty acid elongase 1b): (Pharyngula:Prim-5, RNA in situ) PMID:27078170
- foxa3 (forkhead box A3): (Pharyngula:Prim-25, RNA in situ) PMID:16921498; (Pharyngula:High-pec, RNA in situ) PMID:16921498; 1 more
- grem2b (gremlin 2, DAN family BMP antagonist b): (Pharyngula:High-pec, RNA in situ) PMID:16921498; (Pharyngula:Prim-15, RNA in situ) PMID:20108353; 2 more
- pbx1a (pre-B-cell leukemia homeobox 1a): (Pharyngula:Prim-15, RNA in situ) PMID:20108353
- shha (sonic hedgehog signaling molecule a): (Pharyngula:Prim-5, RNA in situ) PMID:21952238

Identifier: ZFA:0005336
Parent terms: is a anatomical entity; is a presumptive structure; part of gut
